Collodion Fetus
Homo sapiens, Enrichr library DisGeNET

Set type: genes associated with a disease
Resource: https://www.disgenet.org

Genes (9):
ABCA12, TGM1, SULT2B1, NIPAL4, ALOXE3, LIPN, CYP4F22, SDR9C7, ALOX12B
